Structure: amphid sheath cell
Species: Caenorhabditis elegans
Database: Alliance of Genome Resources curated wild-type expression
Description: sheath cell of amphid sensillum.
Identifier: WBbt:0006754
Parent terms: is a neuronal sheath cell
Child terms with annotated genes: AMshR (25); AMshL (25)

Genes expressed here (29):
- aakg-4 (CBS domain-containing protein): (Nematoda Life Stage, in situ reporter) PMID:24516399
- aipr-1 (AIP/AIPL N-terminal FKBP-type PPIase domain-containing protein): (Nematoda Life Stage, in situ reporter) PMID:29123133
- bgnt-1.1 (I-beta-1,3-N-acetylglucosaminyltransferase): (Nematoda Life Stage, in situ reporter) PMID:27508411
- exc-1 (IRG-type G domain-containing protein): (Nematoda Life Stage, in situ reporter) PMID:27334269; (Nematoda Life Stage, expression assay) PMID:32860501
- exc-4 (Chloride intracellular channel exc-4): (Nematoda Life Stage, in situ reporter) PMID:14684823
- F11C7.2 (ShKT domain-containing protein): (Nematoda Life Stage, in situ reporter) PMID:18974354
- F16F9.3 (EF-hand domain-containing protein): (Nematoda Life Stage, in situ reporter) PMID:18974354
- F25H8.21 (ncRNA): (Nematoda Life Stage, in situ reporter) PMID:29481869
- F52E1.2 (C-type lectin domain-containing protein): (Nematoda Life Stage, in situ reporter) PMID:21295547
- fig-1 (C6 domain-containing protein;ShKT domain-containing protein): (Nematoda Life Stage, in situ reporter) PMID:18974354
- hmit-1.2 (Proton myo-inositol cotransporter hmit-1.2): (Nematoda Life Stage, in situ reporter) PMID:21679696
- hmit-1.3 (Proton myo-inositol cotransporter hmit-1.3): (Nematoda Life Stage, in situ reporter) PMID:21679696
- igdb-2 (Ig-like and fibronectin type-III domain-containing protein 2): (Nematoda Life Stage, in situ reporter) PMID:28803967
- K02E11.4 (DUF4150 domain-containing protein;TransThyretin-Related family domain;uncharacterized protein): (Nematoda Life Stage, in situ reporter) PMID:27068465
- kcc-3 (Amino acid permease;Potassium/chloride cotransporter 3): (Nematoda Life Stage, in situ reporter) PMID:27062922; (Nematoda Life Stage, in situ reporter) PMID:26463820
- lit-1 (Serine/threonine kinase NLK): (Nematoda Life Stage, in situ reporter) PMID:21857800
- mocs-1 (Molybdenum cofactor sulfurase): (Nematoda Life Stage, in situ reporter) PMID:26239292
- pros-1 (Homeobox protein prospero homolog 1): (Nematoda Life Stage, in situ reporter) PMID:27402188; (Nematoda Life Stage, in situ reporter) PMID:27068465
- R11D1.3 (DUF19 domain-containing protein): (Nematoda Life Stage, in situ reporter) PMID:27068465
- sma-1 (Spectrin beta chain): (adult Ce, expression assay) PMID:38670103
- spig-11 (DUF19 domain-containing protein): (Nematoda Life Stage, in situ reporter) PMID:18974354
- spig-9 (Minor capsid protein): (Nematoda Life Stage, in situ reporter) PMID:18974354
- srx-12 (G-protein coupled receptors family 1 profile domain-containing protein): (Nematoda Life Stage, in situ reporter) PMID:29293491
- syg-1 (Ig-like domain-containing protein;Synaptogenesis protein syg-1): (Nematoda Life Stage, in situ reporter) PMID:33211005
- tba-9 (Tubulin alpha chain): (Nematoda Life Stage, in situ reporter) PMID:20421600
- tbb-4 (Tubulin beta-4 chain): (Nematoda Life Stage, in situ reporter) PMID:20421600
- trxr-1 (Thioredoxin reductase 1;thioredoxin-disulfide reductase): (Nematoda Life Stage, in situ reporter) PMID:21199936
- unc-23 (BAG domain-containing protein): (Nematoda Life Stage, in situ reporter) PMID:38670103
- vap-1 (SCP domain-containing protein): (Nematoda Life Stage, in situ reporter) PMID:27068465

Further genes annotated to more specific terms (24):
- dab-1 (PID domain-containing protein)
- daf-6 (SSD domain-containing protein)
- rig-3 (Neuronal immunoglobulin domain-containing protein rig-3)
- ztf-16 (Zinc finger protein ztf-16)
- pps-1 (Sulfate adenylyltransferase)
- nsy-7 (Transcription factor nsy-7)
- srh-270 (Serpentine Receptor, class H)
- inx-5 (Innexin-5)
- ced-7 (ABC transporter ced-7;ABC transporter domain-containing protein)
- inx-12 (Innexin-12)
- inx-13 (Innexin)
- clh-1 (CBS domain-containing protein)
- dpy-31 (Zinc metalloproteinase dpy-31)
- unc-71 (Disintegrin and metalloproteinase domain-containing protein unc-71)
- nas-31 (Zinc metalloproteinase nas-31)
- grl-28 (Ground-like domain-containing protein)
- hlh-29 (BHLH domain-containing protein)
- toh-1 (Zinc metalloproteinase nas-26)
- ant-1.4 (ADP/ATP translocase)
- pezo-1 (Piezo-type mechanosensitive ion channel component 1)
- unc-73 (CRAL-TRIO domain-containing protein;DH domain-containing protein;Rho guanine nucleotide exchange factor 26;Triple functional domain protein)
- acd-1 (DEgenerin Like)
- pst-1 (Adenosine 3'-phospho 5'-phosphosulfate transporter 1)
- nas-11 (Zinc metalloproteinase nas-11)
